# developmental and epileptic encephalopathy 9

Organism: Danio rerio
Source: Alliance of Genome Resources disease annotations
Evidence codes: IEA electronic annotation

A developmental and epileptic encephalopathy characterized by seizure onset in infancy and mild to severe intellectual impairment in females that has material basis in heterozygous mutation in the gene encoding protocadherin-19 (PCDH19) on chromosome Xq22.

Associated genes (1):
- pcdh19 (protocadherin 19): implicated via orthology, IEA based on PCDH19 (Hsa)

Identifier: DOID:0060848
Synonyms: convulsive disorder and mental retardation; DEE9; early infantile epileptic encephalopathy 9; early infantile female-limited epilecptic encephalopathy; EFMR; EIEE9
Parent terms: is a X-linked dominant disease; is a developmental and epileptic encephalopathy; is a intellectual disability
